GO term: ubiquitin ligase complex
Species: Candidozyma auris
Database: Gene Ontology annotations
Description: A protein complex that includes a ubiquitin-protein ligase and enables ubiquitin protein ligase activity. The complex also contains other proteins that may confer substrate specificity on the complex.
Identifier: GO:0000151
Parent terms: is a intracellular protein-containing complex; is a transferase complex
Child terms with annotated genes: nuclear ubiquitin ligase complex (11); cullin-RING ubiquitin ligase complex (17); HULC complex (2); Dsc E3 ubiquitin ligase complex (2)
Aspect: cellular component
Evidence codes: IEA electronic annotation

Genes annotated directly: part of, IEA (7):
B9J08_000718, B9J08_002278, B9J08_002751, CJI97_000742, CJI97_001821, CJI97_003215, CJI97_003647

Further genes annotated to more specific terms (21):
B9J08_000165, B9J08_001302, B9J08_001616, B9J08_001800, B9J08_001897, B9J08_002369, B9J08_002645, B9J08_002749, B9J08_002922, B9J08_003781, B9J08_004647, B9J08_004782, B9J08_005009, CJI97_002480, CJI97_002558, CJI97_002698, CJI97_003314, CJI97_003486, CJI97_004184, CJI97_004670, CJI97_004994
